Structure: ventricle cardiac muscle
Species: Mus musculus
Database: Alliance of Genome Resources curated wild-type expression
Identifier: EMAPA:32748
Parent terms: part of heart ventricle; part of cardiac muscle tissue
Child terms with annotated genes: interventricular septum cardiac muscle (17); left ventricle cardiac muscle (70); right ventricle cardiac muscle (55)
Aspect: anatomical structure

Genes expressed here (174):
- Abhd2: (TS28, knock-in reporter) PMID:15721306
- Acta2: (TS22, immunohistochemistry) PMID:11303904; (TS21, immunohistochemistry) PMID:32151560
- Actn2: (TS20, immunohistochemistry) PMID:23351706
- Agrn: (TS28, immunohistochemistry) PMID:19376779; (TS26, immunohistochemistry) PMID:19376779
- Ahnak (AHNAK nucleoprotein): (TS20, RNA in situ) PMID:11284963
- Aimp1: (TS22, immunohistochemistry) PMID:10878614; (TS22, RNA in situ) PMID:10878614
- Angpt1: (TS19, RNA in situ) PMID:8980224; (TS20, RNA in situ) PMID:9204896
- Ankrd1: (TS23, RNA in situ) PMID:9278441; (TS24, RNA in situ) PMID:9278441; 1 more
- Arf6: (TS23, RNA in situ) PMID:21069828; (TS27, RNA in situ) PMID:21069828
- Atoh8: (TS24, knock-in reporter) PMID:23836893
- Atp1a1 (ATPase, Na+/K+ transporting, alpha 1 polypeptide): (TS24, RNA in situ) PMID:8203495; (TS23, RNA in situ) PMID:8203495
- Atp1a3: (TS24, RNA in situ) PMID:8203495; (TS28, immunohistochemistry) PMID:19376779; 1 more
- Brwd1: (TS20, immunohistochemistry) PMID:12889071
- Cacnb2: (TS23, immunohistochemistry) PMID:15108317
- Cacnb4: (TS23, immunohistochemistry) PMID:15108317
- Ccnd2: (TS28, immunohistochemistry) PMID:19401331; (TS19, immunohistochemistry) PMID:19401331
- Cdh2: (TS22, immunohistochemistry) PMID:33891897
- Ckm: (TS21, RNA in situ) PMID:1668275
- Cmya5: (TS25, RNA in situ) PMID:16407236
- Col14a1: (TS27, immunohistochemistry) PMID:18816857
- Col1a1: (TS26, immunohistochemistry) PMID:17029294; (TS27, immunohistochemistry) PMID:18816857; 2 more
- Col1a2: (TS25, immunohistochemistry) PMID:18816857; (TS27, immunohistochemistry) PMID:18816857; 1 more
- Col2a1: (TS19, RNA in situ) PMID:9119111
- Col3a1: (TS25, immunohistochemistry) PMID:18816857; (TS27, immunohistochemistry) PMID:18816857; 1 more
- Col4a1: (TS21, immunohistochemistry) PMID:11827796
- Col5a1: (TS26, immunohistochemistry) PMID:17029294
- Col8a1: (TS23, immunohistochemistry) PMID:1847345
- Col8a2: (TS23, immunohistochemistry) PMID:1847345
- Corin: (TS28, RNA in situ) PMID:10329693; (TS23, RNA in situ) PMID:10329693
- Crabp1: (TS22, immunohistochemistry) PMID:21409183; (TS20, immunohistochemistry) PMID:21409183; 1 more
- Crabp2: (TS20, immunohistochemistry) PMID:21409183; (TS21, immunohistochemistry) PMID:21409183; 1 more
- Cryab: (TS20, RNA in situ) PMID:8989522
- Ctf1: (TS23, immunohistochemistry) PMID:8625793
- Cthrc1: (TS22, immunohistochemistry) PMID:16678498
- Ctnna3: (TS22, immunohistochemistry) PMID:33891897
- Cxcl12: (TS23, immunohistochemistry) PMID:19462459; (TS27, immunohistochemistry) PMID:19462459; 1 more
- Dag1: (TS19, immunohistochemistry) PMID:17676646
- Ddc: (TS23, immunohistochemistry) PMID:34239874
- Des: (TS20, immunohistochemistry) PMID:14732399
- Dmpk: (TS22, RNA in situ) PMID:15598648
- E2f4: (TS20, immunohistochemistry) PMID:19955219; (TS28, immunohistochemistry) PMID:19955219; 1 more
- Emilin1: (TS19, RNA in situ) PMID:12475644
- Esrra: (TS23, RNA in situ) PMID:9256346; (TS25, RNA in situ) PMID:9256346
- Etv1: (TS23, RNA in situ) PMID:9285689
- Etv4: (TS23, RNA in situ) PMID:9285689
- Etv5: (TS23, RNA in situ) PMID:9285689
- F3: (TS21, immunohistochemistry) PMID:16409465
- Fgf13: (TS20, RNA in situ) PMID:9232594
- Fgf9: (TS20, RNA in situ) PMID:10474167
- Flt4: (TS28, immunohistochemistry) PMID:19938109
- Fn1: (TS24, immunohistochemistry) PMID:8937746; (TS20, immunohistochemistry) PMID:8937746; 2 more
- Fzd2: (TS20, RNA in situ) PMID:11303904; (TS24, RNA in situ) PMID:11303904; 1 more
- Gaa: (TS28, RNA in situ) PMID:10233847; (TS24, RNA in situ) PMID:10233847
- Gask1b: (TS23, RNA in situ) PMID:21267068
- Gata4: (TS19, RNA in situ) PMID:19084512; (TS20, RNA in situ) PMID:9119112; 2 more
- Gata6: (TS26, RNA in situ) PMID:9119112; (TS19, immunohistochemistry) PMID:14516673; 2 more
- Gja1 (gap junction protein, alpha 1): (TS20, immunohistochemistry) PMID:9285645; (TS20, immunohistochemistry) PMID:14732399; 7 more
- Gja4: (TS23, immunohistochemistry) PMID:10842360; (TS22, immunohistochemistry) PMID:10842360; 3 more
- Gja5: (TS20, immunohistochemistry) PMID:9285645; (TS20, immunohistochemistry) PMID:14732399; 4 more
- Gjc1: (TS28, immunohistochemistry) PMID:10381888; (TS28, immunohistochemistry) PMID:11922902; 1 more
- Gpnmb: (TS23, RNA in situ) PMID:21267068
- Gtf2ird1: (TS28, knock-in reporter) PMID:17239664; (TS23, knock-in reporter) PMID:17239664
- Hacd1: (TS19, RNA in situ) PMID:10644438; (TS21, RNA in situ) PMID:10644438
- Hcn4: (TS22, immunohistochemistry) PMID:33891897; (TS28, immunohistochemistry) PMID:39691060
- Hey2: (TS19, RNA in situ) PMID:32035085; (TS27, RNA in situ) PMID:23314057
- Hmgn2: (TS25, RNA in situ) PMID:9727833
- Hopx: (TS19, knock-in reporter) PMID:12297045; (TS21, immunohistochemistry) PMID:14516659; 1 more
- Hsp90b1: (TS21, immunohistochemistry) PMID:9363855; (TS19, immunohistochemistry) PMID:9363855; 1 more
- Hspa5: (TS19, immunohistochemistry) PMID:10926097; (TS20, immunohistochemistry) PMID:10926097; 1 more
- Igsf8: (TS20, RNA in situ) PMID:12595239
- Insr: (TS20, immunohistochemistry) PMID:30909860
- Irf2bp2 (interferon regulatory factor 2 binding protein 2): (TS25, immunohistochemistry) PMID:20702774
- Irx1: (TS19, RNA in situ) PMID:10926765
- Irx2: (TS19, RNA in situ) PMID:10926765
- Irx3: (TS19, RNA in situ) PMID:10926765
- Irx4: (TS20, immunohistochemistry) PMID:24123507; (TS28, immunohistochemistry) PMID:24123507; 3 more
- Irx5 (Iroquois homeobox 5): (TS28, immunohistochemistry) PMID:16239150; (TS28, western) PMID:16239150; 1 more
- Ism1: (TS28, immunohistochemistry) PMID:24675886
- Itga6: (TS21, RNA in situ) PMID:9019241; (TS19, immunohistochemistry) PMID:9019241; 1 more
- Itga7: (TS21, RNA in situ) PMID:9019241; (TS26, RNA in situ) PMID:9019241
- Itgb1: (TS21, RNA in situ) PMID:9019241; (TS23, RNA in situ) PMID:9019241
- Kcna5: (TS28, RT-PCR) PMID:16239150; (TS28, western) PMID:16239150
- Kcnd2: (TS28, RT-PCR) PMID:16239150; (TS28, western) PMID:16239150; 1 more
- Kcnd3: (TS28, western) PMID:16239150; (TS28, RT-PCR) PMID:16239150
- Kcne1: (TS23, RNA in situ) PMID:11557234; (TS24, RNA in situ) PMID:11557234; 3 more
- Kcnh2: (TS24, immunohistochemistry) PMID:11557234
- Kcnip2: (TS28, RT-PCR) PMID:16239150
- Kcnk3: (TS21, immunohistochemistry) PMID:16145663
- Kcnq1: (TS26, immunohistochemistry) PMID:11557234; (TS20, immunohistochemistry) PMID:11557234; 6 more
- Kdr: (TS26, immunohistochemistry) PMID:27580238
- Klf13: (TS28, immunohistochemistry) PMID:17053787
- Lama1: (TS19, immunohistochemistry) PMID:17676646
- Lbh (limb-bud and heart): (TS20, RNA in situ) PMID:11336496
- Ldb3: (TS20, RNA in situ) PMID:10391924; (TS22, RNA in situ) PMID:10391924
- Lmcd1: (TS20, RNA in situ) PMID:16199866
- Lox: (TS22, RNA in situ) PMID:12524683; (TS19, RNA in situ) PMID:12524683
- Lrrc10: (TS20, RNA in situ) PMID:17626279
- Lyve1 (lymphatic vessel endothelial hyaluronan receptor 1): (TS28, immunohistochemistry) PMID:19938109
- Matr3: (TS27, knock-in reporter) PMID:25574029; (TS27, immunohistochemistry) PMID:25574029
- Meis1: (TS28, immunohistochemistry) PMID:39691060
- Meis2: (TS28, immunohistochemistry) PMID:39691060
- Meox2: (TS25, immunohistochemistry) PMID:9118475
- Mest: (TS20, RNA in situ) PMID:12242721
- Mga: (TS20, knock-in reporter) PMID:29066359
- Mir128-1: (TS28, RNA in situ) PMID:29453456
- Mir128-2: (TS28, RNA in situ) PMID:29453456
- Mir1a-1 (microRNA 1a-1): (TS22, RNA in situ) PMID:21643937
- Mir1a-2: (TS22, RNA in situ) PMID:21643937
- Mir1b: (TS22, RNA in situ) PMID:21643937
- Mir503hg (Mir503, Mir351, and Mir322 host gene): (TS19, RNA in situ) PMID:36929003
- Mki67: (TS19, immunohistochemistry) PMID:27166947
- Mov10l1: (TS23, immunohistochemistry) PMID:11397016; (TS23, RNA in situ) PMID:11397016
- Mt1: (TS21, immunohistochemistry) PMID:22819979
- Mtus1: (TS19, immunohistochemistry) PMID:24288149
- Myh6 (myosin, heavy polypeptide 6, cardiac muscle, alpha): (TS19, RNA in situ) PMID:19084512
- Myh7b: (TS20, RNA in situ) PMID:22422726; (TS19, RNA in situ) PMID:22422726
- Myl2: (TS27, immunohistochemistry) PMID:9892427; (TS27, RNA in situ) PMID:8405673; 2 more
- Myl7: (TS20, immunohistochemistry) PMID:19097191; (TS19, immunohistochemistry) PMID:17441204
- Nbn: (TS22, RNA in situ) PMID:10915761
- Ncoa4: (TS22, immunohistochemistry) PMID:20354146; (TS23, immunohistochemistry) PMID:20354146; 5 more
- Ndrg2 (N-myc downstream regulated gene 2): (TS22, RNA in situ) PMID:10581191
- Nkx2-5: (TS20, immunohistochemistry) PMID:9621431; (TS28, RNA in situ) PMID:9621431
- Nppa: (TS19, RNA in situ) PMID:10926765; (TS27, RNA in situ) PMID:23314057; 1 more
- Oscp1: (TS23, RNA in situ) PMID:21267068
- Pald1: (TS22, immunohistochemistry) PMID:22354871
- Pcna (proliferating cell nuclear antigen): (TS22, immunohistochemistry) PMID:9852163
- Pdgfra: (TS24, RNA in situ) PMID:7502236
- Pdlim1 (PDZ and LIM domain 1 (elfin)): (TS20, immunohistochemistry) PMID:11596114
- Pecam1: (TS28, immunohistochemistry) PMID:19938109
- Plagl1: (TS23, RNA in situ) PMID:14745959; (TS21, RNA in situ) PMID:14745959; 1 more
- Popdc1: (TS22, RNA in situ) PMID:10882522
- Popdc2: (TS22, RNA in situ) PMID:10882522
- Ppp2r5c: (TS21, immunohistochemistry) PMID:24425002; (TS24, immunohistochemistry) PMID:24425002
- Prss50: (TS24, immunohistochemistry) PMID:29842883
- Ptn: (TS22, immunohistochemistry) PMID:7867507
- Rapgef5: (TS21, RNA in situ) PMID:31163262; (TS23, RNA in situ) PMID:31163262; 2 more
- Rnf4: (TS23, knock-in reporter) PMID:20696907
- S100a1: (TS24, RNA in situ) PMID:11108964; (TS21, RNA in situ) PMID:11108964; 5 more
- S1pr1: (TS20, immunohistochemistry) PMID:21668976
- Scn1b (sodium channel, voltage-gated, type I, beta): (TS19, immunohistochemistry) PMID:15721864; (TS25, immunohistochemistry) PMID:15721864
- Scn5a: (TS24, immunohistochemistry) PMID:23872634
- Scpep1: (TS28, immunohistochemistry) PMID:16461364; (TS23, immunohistochemistry) PMID:16461364; 1 more
- Sdcbp: (TS22, immunohistochemistry) PMID:23180153; (TS20, immunohistochemistry) PMID:23180153; 1 more
- Sf3b4: (TS20, RNA in situ) PMID:9097020; (TS22, RNA in situ) PMID:9097020; 2 more
- Shc4: (TS20, immunohistochemistry) PMID:21117147
- Shroom3: (TS20, knock-in reporter) PMID:40920782; (TS22, knock-in reporter) PMID:40920782; 8 more
- Smad2: (TS20, immunohistochemistry) PMID:12799085
- Sod2: (TS25, RNA in situ) PMID:21710439; (TS23, immunohistochemistry) PMID:21710439
- Speg: (TS24, knock-in reporter) PMID:19118250
- Stc1: (TS21, immunohistochemistry) PMID:10810309; (TS19, immunohistochemistry) PMID:10810309
- Sulf2: (TS22, RNA in situ) PMID:20503373; (TS20, RNA in situ) PMID:20503373
- Tacc1: (TS21, immunohistochemistry) PMID:16496324
- Tagln2: (TS22, RNA in situ) PMID:12049783
- Tbx20: (TS20, immunohistochemistry) PMID:21586270; (TS19, immunohistochemistry) PMID:21586270
- Tbx3: (TS19, immunohistochemistry) PMID:24623077; (TS20, immunohistochemistry) PMID:24623077; 2 more
- Tead2: (TS19, RNA in situ) PMID:9502435
- Tgfb1: (TS20, immunohistochemistry) PMID:15305298; (TS19, immunohistochemistry) PMID:15305298
- Tgfb2 (transforming growth factor, beta 2): (TS21, immunohistochemistry) PMID:11830573; (TS20, immunohistochemistry) PMID:11830573
- Tgfbr1: (TS24, immunohistochemistry) PMID:9879710; (TS21, immunohistochemistry) PMID:9879710; 4 more
- Tgfbr2: (TS19, immunohistochemistry) PMID:9879710; (TS21, immunohistochemistry) PMID:9879710; 4 more
- Tia1: (TS24, RNA in situ) PMID:8759725; (TS26, RNA in situ) PMID:8759725
- Timp4: (TS26, RNA in situ) PMID:12151094; (TS28, RNA in situ) PMID:12151094; 1 more
- Tnnc1: (TS20, immunohistochemistry) PMID:30909860
- Tnni3: (TS28, immunohistochemistry) PMID:19955219; (TS23, immunohistochemistry) PMID:24623077; 7 more
- Tnnt2: (TS20, immunohistochemistry) PMID:24123507; (TS20, immunohistochemistry) PMID:35237793; 3 more
- Tnxb: (TS20, immunohistochemistry) PMID:12823230
- Vasn: (TS20, knock-in reporter) PMID:22426063
- Vcan: (TS21, immunohistochemistry) PMID:9734475; (TS20, immunohistochemistry) PMID:9734475
- Vegfa: (TS23, immunohistochemistry) PMID:18079413
- Vegfb: (TS25, immunohistochemistry) PMID:10340753; (TS19, immunohistochemistry) PMID:10340753; 7 more
- Vsnl1: (TS28, immunohistochemistry) PMID:22138150
- Wt1: (TS22, immunohistochemistry) PMID:26822476; (TS23, immunohistochemistry) PMID:26822476
- Ywhae: (TS20, immunohistochemistry) PMID:23071090; (TS26, immunohistochemistry) PMID:23071090
- Zfpm2: (TS21, RNA in situ) PMID:10330188

Further genes annotated to more specific terms (57):
- Nos3 (nitric oxide synthase 3, endothelial cell)
- Srsf10 (serine and arginine-rich splicing factor 10)
- Plxna2 (plexin A2)
- Carmn (cardiac mesoderm enhancer-associated non-coding RNA)
- Casp3 (caspase 3)
- Dcn (decorin)
- Tbx5 (T-box 5)
- Wscd1 (WSC domain containing 1)
- Jag1 (jagged 1)
- Grk2 (G protein-coupled receptor kinase 2)
- Tmod1 (tropomodulin 1)
- Col13a1 (collagen, type XIII, alpha 1)
- Myl4 (myosin, light polypeptide 4)
- H19 (H19, imprinted maternally expressed transcript)
- Lgr4 (leucine-rich repeat-containing G protein-coupled receptor 4)
- Tbx18 (T-box18)
- Ntn1 (netrin 1)
- Fmod (fibromodulin)
- Naca (nascent polypeptide-associated complex alpha polypeptide)
- Fabp4 (fatty acid binding protein 4, adipocyte)
- Pdha2 (pyruvate dehydrogenase E1 alpha 2)
- Npr1 (natriuretic peptide receptor 1)
- H2ax (H2A.X variant histone)
- Vcam1 (vascular cell adhesion molecule 1)
- Nat2 (N-acetyltransferase 2 (arylamine N-acetyltransferase))
- Srf (serum response factor)
- Armh4 (armadillo-like helical domain containing 4)
- Myzap (myocardial zonula adherens protein)
- Mkln1 (muskelin 1, intracellular mediator containing kelch motifs)
- Mib1 (MIB E3 ubiquitin protein ligase 1)
- Spred2 (sprouty-related EVH1 domain containing 2)
- Prox1 (prospero homeobox 1)
- Ca2 (carbonic anhydrase 2)
- Pcgf1 (polycomb group ring finger 1)
- Slit2 (slit guidance ligand 2)
- Postn (periostin, osteoblast specific factor)
- Sfrp1 (secreted frizzled-related protein 1)
- Mtus2 (microtubule associated tumor suppressor candidate 2)
- Nat1 (N-acetyl transferase 1)
- Mb (myoglobin)
- Ednra (endothelin receptor type A)
- Tgfb1i1 (transforming growth factor beta 1 induced transcript 1)
- Tll1 (tolloid-like)
- Atp1b1 (ATPase, Na+/K+ transporting, beta 1 polypeptide)
- Ccn2 (cellular communication network factor 2)
- Fhod3 (formin homology 2 domain containing 3)
- Pdlim7 (PDZ and LIM domain 7)
- Pitx2 (paired-like homeodomain transcription factor 2)
- Per1 (period circadian clock 1)
- Hand1 (heart and neural crest derivatives expressed 1)
- Atp2a2 (ATPase, Ca++ transporting, cardiac muscle, slow twitch 2)
- Lum (lumican)
- Hand2 (heart and neural crest derivatives expressed 2)
- Pdha1 (pyruvate dehydrogenase E1 alpha 1)
- Echs1 (enoyl Coenzyme A hydratase, short chain, 1, mitochondrial)
- Myh7 (myosin, heavy polypeptide 7, cardiac muscle, beta)
- Bgn (biglycan)
